Organism: Homo sapiens
Source: DisGeNET, all sources
Class: Neoplastic Process

Score 0.1 to 0.3 (36):
AKT1 APC ABCC6 AP2S1 FGFR1 GNA11 KRAS MT-CO1 MT-CO2 MT-CO3 MT-ND1 MT-ND4 MT-ND5 MT-ND6 NR4A2 MT-TF MT-TH MT-TK MT-TL1 MT-TP MT-TQ MT-TS1 MT-TS2 MT-TW ENPP1
PIK3CA CCL2 TBXT MFN2 LEMD3 MSTO1 VANGL2 FUZ VANGL1 SPRED1 FLCN

Score below 0.1, mostly text-mined (2):
MEN1 RB1

Disease: Multiple lipomata
UMLS: C0745730
